# gland morphogenesis

Organism: Gallus gallus
Source: Gene Ontology annotations
Aspect: biological process
Evidence codes: IEA electronic annotation

The process in which the anatomical structures of a gland are generated and organized.

Genes annotated directly (2):
- MSN (moesin): involved in, IEA
- SLC9A3R1 (SLC9A3 regulator 1): involved in, IEA

Further genes annotated to more specific terms (3):
TGFB3, NOTCH2, TGFB2

Identifier: GO:0022612
Parent terms: is a animal organ morphogenesis; part of gland development
Child terms with annotated genes: salivary gland morphogenesis (3)
